GO Biological Process Annotations 2023
Organism: Homo sapiens
Source: Harmonizome
curated annotations of genes with biological processes

## regulation of phosphatidylcholine metabolic process
Genes: ABCA3, LDLR, MFSD2A, SCARB1

## myosin filament disassembly
Genes: EEF2K

## trachea cartilage morphogenesis
The process in which the anatomical structures of cartilage in the trachea are generated and organized. (Gene Ontology, GO_0060535)
Genes: WNT7B

## sarcosine catabolic process
Genes: SARDH

## tRNA thio-modification
The addition a sulfur atom to a nucleotide in a tRNA molecule. (Gene Ontology, GO_0034227)
Genes: CTU1, CTU2, MOCS3, TRMU, URM1

## regulation of osteoclast proliferation
Any process that modulates the rate, frequency, or extent of the multiplication or reproduction of osteoclasts, resulting in the expansion of an osteoclast cell population. (Gene Ontology, GO_0090289)
Genes: GREM1, NMB, NMBR, OCSTAMP, TNFAIP3

## immune response-inhibiting signal transduction
The cascade of processes by which a signal interacts with a receptor, causing a change in the level or activity of a second messenger or other downstream target, and ultimately leading to inhibition of an immune response. (Gene Ontology, GO_0002765)
Genes: CD33, HLA-G, LILRB1, LILRB2

## regulation of hormone metabolic process
Any process that modulates the frequency, rate or extent of the chemical reactions and pathways involving any hormone. (Gene Ontology, GO_0032350)
Genes: FFAR3, GNB3, STC2, STUB1, TCF7L2

## starch metabolic process
The chemical reactions and pathways involving starch, the most important reserve polysaccharide in plants. It is a glucan consisting of two components, amylose and amylopectin, which are both glucose homopolymers. Starch is synthesized as a temporary storage form of carbon and can be catabolized to produce sucrose. (Gene Ontology, GO_0005982)
Genes: MGAM

## positive regulation of cristae formation
Genes: ADCK1, CHCHD10, PINK1

## response to light intensity
Any process that results in a change in state or activity of a cell or an organism (in terms of movement, secretion, enzyme production, gene expression, etc.) as a result of a light intensity stimulus. (Gene Ontology, GO_0009642)
Genes: SLC24A1, SLC24A4

## acetylcholine uptake
Genes: SLC18A3

## locomotory exploration behavior
The specific movement from place to place of an organism in response to a novel environment. (Gene Ontology, GO_0035641)
Genes: APOE, ATP1A2

## kinin cascade
A series of reactions that takes place outside the cell that occur as a result of by-products of tissue damage, including collagen, cartilage, and basement membrane. The ultimate product of the kinin cascade include kallidin and bradykinin, agents known to induce smooth muscle contraction, vasoconstriction, and increased vascular permeability. (Gene Ontology, GO_0002254)
Genes: F12

## regulation of lung goblet cell differentiation
Any process that modulates the frequency, rate or extent of lung goblet cell differentiation. (Gene Ontology, GO_1901249)
Genes: IL13

## hepatocyte apoptotic process
Any apoptotic process in a hepatocyte, the main structural component of the liver. (Gene Ontology, GO_0097284)
Genes: BID, CASP6, GSN

## positive regulation of miRNA catabolic process
Any process that activates or increases the frequency, rate or extent of miRNA catabolic process. (Gene Ontology, GO_2000627)
Genes: LIN28B, PNPT1, ZC3H12A, ZSWIM8

## spermidine deacetylation
Genes: HDAC10, HDAC6

## sno(s)RNA polyadenylation
Genes: TENT4B

## myo-inositol transport
The directed movement of myo-inositol into, out of or within a cell, or between cells, by means of some agent such as a transporter or pore. Myo-inositol is 1,2,3,4,5/4,6-cyclohexanehexol, a growth factor for animals and microorganisms. (Gene Ontology, GO_0015798)
Genes: SLC2A13, SLC5A1, SLC5A11, SLC5A3

## ketone catabolic process
The chemical reactions and pathways resulting in the breakdown of ketones, a class of organic compounds that contain the carbonyl group, CO, and in which the carbonyl group is bonded only to carbon atoms. The general formula for a ketone is RCOR, where R and R are alkyl or aryl groups. (Gene Ontology, GO_0042182)
Genes: HSD17B6, NQO2

## valine biosynthetic process
The chemical reactions and pathways resulting in the formation of valine, 2-amino-3-methylbutanoic acid. (Gene Ontology, GO_0009099)
Genes: BCAT1, BCAT2, HACL2

## regulation of protein polyubiquitination
Any process that modulates the frequency, rate or extent of protein polyubiquitination. (Gene Ontology, GO_1902914)
Genes: FOXF2, MARCHF7, SASH1, SPSB4, TCF25

## glomerular parietal epithelial cell differentiation
The process in which a relatively unspecialized cell acquires specialized features of a glomerular parietal epithelial cell. Glomerular parietal epithelial cells are specialized epithelial cells that form tight junctions as a barrier to protein transport. (Gene Ontology, GO_0072139)
Genes: CD24, FOXJ1, PROM1

## positive regulation of norepinephrine uptake
Genes: ACTB

## asparaginyl-tRNA aminoacylation
The process of coupling asparagine to asparaginyl-tRNA, catalyzed by asparaginyl-tRNA synthetase. In tRNA aminoacylation, the amino acid is first activated by linkage to AMP and then transferred to either the 2'- or the 3'-hydroxyl group of the 3'-adenosine residue of the tRNA. (Gene Ontology, GO_0006421)
Genes: DARS2, NARS1, NARS2

## inositol phosphate catabolic process
The chemical reactions and pathways resulting in the breakdown of an inositol phosphate, 1,2,3,4,5,6-cyclohexanehexol, with one or more phosphate groups attached. (Gene Ontology, GO_0071545)
Genes: NUDT3

## glutathione deglycation
Genes: PARK7

## metanephric renal vesicle formation
Genes: SALL1, SMO

## proline import across plasma membrane
Genes: SLC36A4, SLC38A2, SLC6A20

